Organism: Homo sapiens
Source: LncTarD

Negatively regulated targets (1):
- miR-593-5p: Glioma, sponge, cell proliferation(+);apoptosis process(-);cell cycle(+); PMID 30924320

Regulator (lncRNA or gene): ENST00000413528
